GO term: polar microtubule
Species: Aspergillus nidulans FGSC A4
Database: Gene Ontology annotations
Description: Any of the spindle microtubules that come from each pole and overlap at the spindle midzone. This interdigitating structure consisting of antiparallel microtubules is responsible for pushing the poles of the spindle apart.
Identifier: GO:0005827
Synonyms: pole-to-pole microtubule
Parent terms: is a spindle microtubule; part of spindle pole
Child terms with annotated genes: mitotic spindle polar microtubule (2)
Aspect: cellular component
Evidence codes: IEA electronic annotation

Genes annotated directly (1):
- klpA: is active in, IEA

Further genes annotated to more specific terms (1):
ANIA_03710
